MP_ABNORMAL_HARD_PALATE_MORPHOLOGY
Mus musculus, MSigDB 2026.2.Mm, Mammalian Phenotype Ontology

any structural anomaly of the anterior part of the palate that is supported by and includes the palatal extensions of the maxillary and palatine bones in the adult

Exact source: MP:0003756

Members (70):
- Alx1 (ALX homeobox 1)
- Arid5b (AT-rich interaction domain 5B)
- Bmp7 (bone morphogenetic protein 7)
- Bnc2 (basonuclin zinc finger protein 2)
- Cdkn1c (cyclin dependent kinase inhibitor 1C)
- Cdon (cell adhesion associated, oncogene regulated)
- Chd7 (chromodomain helicase DNA binding protein 7)
- Csgalnact1 (chondroitin sulfate N-acetylgalactosaminyltransferase 1)
- Csrnp1 (cysteine-serine-rich nuclear protein 1)
- Cyp51 (cytochrome P450, family 51)
- Dlx2 (distal-less homeobox 2)
- Dlx5 (distal-less homeobox 5)
- E330023G01Rik (RIKEN cDNA E330023G01 gene)
- Ece1 (endothelin converting enzyme 1)
- Eda (ectodysplasin-A)
- Ednrb (endothelin receptor type B)
- Esrp1 (epithelial splicing regulatory protein 1)
- Eya1 (EYA transcriptional coactivator and phosphatase 1)
- Eya4 (EYA transcriptional coactivator and phosphatase 4)
- Fgf10 (fibroblast growth factor 10)
- Fgf9 (fibroblast growth factor 9)
- Fgfr2 (fibroblast growth factor receptor 2)
- Fgfr3 (fibroblast growth factor receptor 3)
- Foxc2 (forkhead box C2)
- Foxf2 (forkhead box F2)
- Foxn3 (forkhead box N3)
- Fst (follistatin)
- Glg1 (golgi apparatus protein 1)
- Gli2 (GLI-Kruppel family member GLI2)
- Gli3 (GLI-Kruppel family member GLI3)
- Gsc (goosecoid homeobox)
- Gskip (GSK3B interacting protein)
- Hyal2 (hyaluronoglucosaminidase 2)
- Inhba (inhibin beta-A)
- Irf6 (interferon regulatory factor 6)
- Jag2 (jagged 2)
- Kcnj13 (potassium inwardly-rectifying channel, subfamily J, member 13)
- Kcnj2 (potassium inwardly-rectifying channel, subfamily J, member 2)
- Krt6a (keratin 6A)
- Krt6b (keratin 6B)
- Lmna (lamin A)
- Memo1 (mediator of cell motility 1)
- Mn1 (Mn1 proto-oncogene, transcriptional regulator)
- Msx1 (msh homeobox 1)
- Nedd4 (neural precursor cell expressed, developmentally down-regulated 4)
- Pax6 (paired box 6)
- Pax9 (paired box 9)
- Pdgfc (platelet-derived growth factor, C polypeptide)
- Pds5b (PDS5 cohesin associated factor B)
- Phc1 (polyhomeotic 1)
- Prickle1 (prickle planar cell polarity protein 1)
- Prrx1 (paired related homeobox 1)
- Rspo2 (R-spondin 2)
- Schip1 (schwannomin interacting protein 1)
- Sgpl1 (sphingosine phosphate lyase 1)
- Sirt1 (sirtuin 1)
- Sostdc1 (sclerostin domain containing 1)
- Specc1l (sperm antigen with calponin homology and coiled-coil domains 1-like)
- Spry2 (sprouty RTK signaling antagonist 2)
- St14 (suppression of tumorigenicity 14 (colon carcinoma))
- Tbx1 (T-box 1)
- Tbx22 (T-box 22)
- Tcof1 (treacle ribosome biogenesis factor 1)
- Tgfb2 (transforming growth factor, beta 2)
- Tiparp (TCDD-inducible poly(ADP-ribose) polymerase)
- Tmem107 (transmembrane protein 107)
- Vax1 (ventral anterior homeobox 1)
- Wdr19 (WD repeat domain 19)
- Zeb1 (zinc finger E-box binding homeobox 1)
- Zfp950 (zinc finger protein 950)
